# generation of catalytic spliceosome for second transesterification step (GO:0000350)

Organism: Saccharomyces cerevisiae
Source: YeastEnrichr library GO Biological Process 2018
Set type: genes annotated to a Gene Ontology biological process

Genes (9):
- CDC40 (Cdc40p)
- CEF1 (Cef1p)
- ISY1 (Isy1p)
- PRP16 (DEAH-box RNA helicase PRP16)
- PRP18 (mRNA splicing protein PRP18)
- PRP22 (DEAH-box ATP-dependent RNA helicase PRP22)
- PRP45 (mRNA splicing protein PRP45)
- PRP8 (U4/U6-U5 snRNP complex subunit PRP8)
- SLU7 (mRNA splicing protein SLU7)
